Organism: Drosophila melanogaster
Source: FlyEnrichr library GO Biological Process GeneRIF
Set type: genes linked to the term through PubMed papers that mention both

Genes (12):
- cnn (centrosomin)
- polo (polo)
- Hmr (Hybrid male rescue)
- Lhr (Lethal hybrid rescue)
- mira (miranda)
- Mms19 (Mms19)
- AGO1 (Argonaute-1)
- Cdk7 (Cyclin-dependent kinase 7)
- aPKC (atypical protein kinase C)
- gukh (GUK-holder)
- E2f1 (E2F transcription factor 1)
- dlg1 (discs large 1)

Gene list: mitotic cell cycle (GO:0000278)
